Organism: Homo sapiens
Source: miEAA, miRPathDB GO Biological process mature

microRNAs (4):
hsa-miR-4501, hsa-miR-495-3p, hsa-miR-5579-5p, hsa-miR-5688

microRNA set: stress response to metal ion
